Organism: Canis lupus familiaris
Source: Gene Ontology annotations
Aspect: biological process
Evidence codes: IEA electronic annotation

Genes annotated directly: involved in, IEA (4):
- NDNF (neuron derived neurotrophic factor)
- NRP2 (neuropilin 2)
- PLXNA1 (plexin A1)
- SEMA3E (semaphorin 3E)

GO term: gonadotrophin-releasing hormone neuronal migration to the hypothalamus
The directional movement of a gonadotrophin-releasing hormone producing neuron from the nasal placode to the hypothalamus.
Identifier: GO:0021828
Synonyms: gonadotropin-releasing hormone neuronal migration to the hypothalamus
Parent terms: is a neuron migration; is a hypothalamic tangential migration using cell-axon interactions; part of hypothalamus gonadotrophin-releasing hormone neuron development
